RYR2 (Homo sapiens): relations recorded in curated interaction databases

RYR2 interacts with ADGRG2 (HPRD) [PMID 15174051]; ADRA1B (HPRD) [PMID 15174051]; AGA (HPRD) [PMID 15174051]; AHSG (HPRD) [PMID 15174051]; AKAP6 (IntAct/BioGRID/HPRD) [PMID 10830164, 11352932]; ALB (IntAct/BioGRID/HPRD) [PMID 15174051]; AMPD3 (HPRD) [PMID 15174051]; AP1M1 (HPRD) [PMID 15174051]; AP4E1 (HPRD) [PMID 15174051]; APOA1 (HPRD) [PMID 15174051]; APOA2 (HPRD) [PMID 15174051]; APOA4 (HPRD) [PMID 15174051]; APOC1 (HPRD) [PMID 15174051]; APOC2 (HPRD) [PMID 15174051]; APOC3 (HPRD) [PMID 15174051]; APOE (HPRD) [PMID 15174051]; ARL2 (BioGRID) [PMID 35844135]; ATG16L1 (BioGRID) [PMID 37689310]; ATM (HPRD) [PMID 15174051]; BBC3 (HPRD) [PMID 15174051]; BIN1 (IntAct) [PMID 31413325]; CABLES1 (HPRD) [PMID 15174051]; CACNA1C (BioGRID/HPRD) [PMID 11576544]; CACNA1D (BioGRID) [PMID 31461656]; CALM1 (BioGRID) [PMID 23040497, 26164367].
RYR2 interacts with CALM2 (BioGRID) [PMID 23040497, 26164367]; CALM3 (BioGRID) [PMID 23040497, 26164367]; CAMK2D (IntAct/DIP) [PMID 20479242]; CAMTA1 (HPRD) [PMID 15174051]; CDC45 (HPRD) [PMID 15174051]; CDCP1 (HPRD) [PMID 15174051]; CEP44 (HPRD) [PMID 15174051]; CFB (HPRD) [PMID 15174051]; CFD (HPRD) [PMID 15174051]; CFH (HPRD) [PMID 15174051]; CFTR (IntAct/BioGRID) [PMID 17110338]; CHKB (HPRD) [PMID 15174051]; CLCA2 (HPRD) [PMID 15174051]; CNOT1 (HPRD) [PMID 15174051]; CRB1 (HPRD) [PMID 15174051]; CROT (HPRD) [PMID 15174051]; CST3 (HPRD) [PMID 15174051]; CTSL (HPRD) [PMID 15174051]; DCD (HPRD) [PMID 15174051]; DERL1 (HPRD) [PMID 15174051]; DGKG (HPRD) [PMID 15174051]; DICER1 (HPRD) [PMID 15174051]; DMD (HPRD) [PMID 15174051]; F2 (HPRD) [PMID 15174051]; F7 (HPRD) [PMID 15174051].
RYR2 interacts with FGA (HPRD) [PMID 15174051]; FKBP1A (IntAct) [PMID 11237759]; FKBP1B (IntAct/BioGRID/HPRD) [PMID 10830164, 11237759, 12446682, 21262961, 23233753]; FN1 (HPRD) [PMID 15174051]; GABBR1 (HPRD) [PMID 15174051]; GARIN5B (HPRD) [PMID 15174051]; GCN1 (HPRD) [PMID 15174051]; GFAP (HPRD) [PMID 15174051]; GJC2 (HPRD) [PMID 15174051]; GOLGA2 (IntAct/BioGRID) [PMID 30021884]; GRAP2 (HPRD) [PMID 15174051]; GSN (HPRD) [PMID 15174051]; HOMER1 (BioGRID/HPRD) [PMID 12887973]; HP (HPRD) [PMID 15174051]; HPX (HPRD) [PMID 15174051]; HSPB2 (IntAct/BioGRID) [PMID 26465331]; IGDCC4 (HPRD) [PMID 15174051]; IGHG1 (HPRD) [PMID 15174051]; IGKC (HPRD) [PMID 15174051]; ITGA2 (HPRD) [PMID 15174051]; ITGB5 (HPRD) [PMID 15174051]; ITIH1 (HPRD) [PMID 15174051]; ITPR1 (HPRD) [PMID 12754204]; JARID2 (HPRD) [PMID 15174051]; JPH3 (BioGRID) [PMID 31461656].
RYR2 interacts with JPH4 (BioGRID) [PMID 31461656]; KCNMA1 (HPRD) [PMID 15174051]; KCNN4 (BioGRID) [PMID 31461656]; KLK3 (HPRD) [PMID 15174051]; KRT1 (HPRD) [PMID 15174051]; KRT10 (HPRD) [PMID 15174051]; KRT13 (HPRD) [PMID 15174051]; KRT14 (HPRD) [PMID 15174051]; KRT16 (HPRD) [PMID 15174051]; KRT5 (HPRD) [PMID 15174051]; KRT6A (HPRD) [PMID 15174051]; KRT6B (HPRD) [PMID 15174051]; KRT9 (HPRD) [PMID 15174051]; LAT (HPRD) [PMID 15174051]; LDB3 (HPRD) [PMID 15174051]; LINC00839 (BioGRID) [PMID 30631154]; MDM2 (IntAct/BioGRID) [PMID 20195357]; MIA2 (HPRD) [PMID 15174051]; MYL4 (HPRD) [PMID 15174051]; NCOA3 (HPRD) [PMID 15174051]; NLRC4 (HPRD) [PMID 15174051]; NPHS1 (HPRD) [PMID 15174051]; NR3C1 (BioGRID) [PMID 31182584]; NUP43 (BioGRID) [PMID 26912792]; OBSL1 (HPRD) [PMID 15174051].
RYR2 interacts with OR2T6 (HPRD) [PMID 15174051]; OR3A2 (HPRD) [PMID 15174051]; OR8D2 (HPRD) [PMID 15174051]; PALB2 (HPRD) [PMID 15174051]; PCDH1 (HPRD) [PMID 15174051]; PCED1B (HPRD) [PMID 15174051]; PDE4B (HPRD) [PMID 15174051]; PDZRN4 (HPRD) [PMID 15174051]; PEG3 (HPRD) [PMID 15174051]; PF4V1 (HPRD) [PMID 15174051]; PLA2G4F (HPRD) [PMID 15174051]; PLAG1 (HPRD) [PMID 15174051]; POU6F2 (HPRD) [PMID 15174051]; PPBP (HPRD) [PMID 15174051]; PPP1CA (BioGRID) [PMID 10830164]; PPP1CB (BioGRID) [PMID 10830164]; PPP1CC (BioGRID) [PMID 10830164]; PRG4 (HPRD) [PMID 15174051]; PRKACA (IntAct/BioGRID/HPRD) [PMID 10830164]; PRKACB (BioGRID) [PMID 10830164]; PRKACG (BioGRID) [PMID 10830164]; PRKAR2A (BioGRID/HPRD) [PMID 10830164]; PRKAR2B (BioGRID) [PMID 10830164]; PRSS3 (HPRD) [PMID 15174051]; PSEN1 (BioGRID) [PMID 24029002].
RYR2 interacts with QTRT2 (HPRD) [PMID 15174051]; RANBP2 (HPRD) [PMID 15174051]; RANBP3 (HPRD) [PMID 15174051]; RESF1 (HPRD) [PMID 15174051]; RLF (HPRD) [PMID 15174051]; RYR1 (BioGRID/HPRD) [PMID 12213830, 14722100]; RYR3 (BioGRID/HPRD) [PMID 12213830]; SACS (HPRD) [PMID 15174051]; SAR1A (BioGRID) [PMID 35844135]; SAR1B (BioGRID) [PMID 35844135]; SCAF1 (HPRD) [PMID 15174051]; SCN5A (HPRD) [PMID 15174051]; SEC61B (HPRD) [PMID 15174051]; SEMA6C (HPRD) [PMID 15174051]; SERPING1 (HPRD) [PMID 15174051]; SETX (HPRD) [PMID 15174051]; SGO2 (HPRD) [PMID 15174051]; SH3BP5 (HPRD) [PMID 15174051]; SLA2 (HPRD) [PMID 15174051]; SLC1A5 (HPRD) [PMID 15174051]; SLC25A13 (HPRD) [PMID 15174051]; SLC9A8 (HPRD) [PMID 15174051]; SMAD5 (BIND/IntAct/BioGRID/HPRD) [PMID 15231748]; SNTA1 (IntAct/BioGRID) [PMID 18468998]; SORBS3 (HPRD) [PMID 15174051].
RYR2 interacts with SPAST (HPRD) [PMID 15174051]; SPATA31A7 (HPRD) [PMID 15174051]; SRI (BioGRID/HPRD) [PMID 7592856, 33060591]; ST13 (HPRD) [PMID 15174051]; TERF1 (BioGRID) [PMID 20811636]; TERF2 (BioGRID) [PMID 20811636]; THRAP3 (HPRD) [PMID 15174051]; TIAM1 (HPRD) [PMID 15174051]; TLN2 (HPRD) [PMID 15174051]; TMEM115 (HPRD) [PMID 15174051]; TRAPPC11 (HPRD) [PMID 15174051]; TRIM23 (BioGRID) [PMID 35844135]; TRIM25 (BioGRID) [PMID 29117863]; TSC22D1 (HPRD) [PMID 15174051]; TTN (HPRD) [PMID 15174051]; TTPAL (HPRD) [PMID 15174051]; TTR (HPRD) [PMID 15174051]; UBE2C (BioGRID) [PMID 35750275]; ZNF232 (HPRD) [PMID 15174051]; ZNF292 (HPRD) [PMID 15174051].